# craniometaphyseal dysplasia

Organism: Mus musculus
Source: Alliance of Genome Resources disease annotations
Evidence codes: TAS traceable author statement

An osteosclerosis that is characterized by hyperostosis and sclerosis of the craniofacial bones associated with abnormal modeling of the metaphyses.

Associated genes (1):
- Ank (progressive ankylosis): implicated, TAS (Ank<tm1.1Ejr>) PMID:19257826

Further genes annotated to more specific terms (1):
Gja1

Identifier: DOID:0080033
Parent terms: is a osteosclerosis; is a Craniomandibular Disorders
Child terms with annotated genes: autosomal dominant craniometaphyseal dysplasia (1); autosomal recessive craniometaphyseal dysplasia (1)
